# NONMMUG036084

Organism: Mus musculus
Source: miEAA, NPInter mature

microRNAs (2):
- mmu-miR-190a-5p
- mmu-miR-431-5p
